regulation of protein kinase activity (GO:0045859)
Rattus norvegicus, miEAA, GO Annotations indirect mature

microRNAs (1):
- rno-miR-1-3p
